# mitotic spindle collapse without elongation during anaphase B

Organism: Schizosaccharomyces pombe
Source: PomBase single-locus phenotype annotations

A cell phenotype in which a short mitotic spindle assembles and elongates during prophase, but does not elongate further during anaphase B and eventually collapses.

Genes whose perturbation gives this phenotype (2):
- mis19 (protein Mis19): kis1-1 (amino_acid_mutation, Not assayed or wild type, microscopy) PMID:25375240
- mis6 (centromere connector protein mis6): mis6-302 (amino_acid_mutation, Not assayed or wild type, microscopy) PMID:25375240

Identifier: FYPO:0006172
Synonyms: mitotic spindle breakage without elongation during anaphase B; mitotic spindle collapse without elongation during anaphase B during vegetative growth; mitotic spindle collapse without extension during anaphase B; spindle collapse without elongation during mitotic anaphase B
Parent terms: is a abolished mitotic spindle elongation during anaphase B; is a mitotic spindle collapse
